Organism: Homo sapiens
Source: Enrichr library COMPARTMENTS Curated 2025
Set type: proteins located in a subcellular compartment
Resource: https://compartments.jensenlab.org/Search

Genes (62):
PACSIN1, SNCB, NPFF, CDHR3, CRHBP, TPRG1L, CRHR2, CALB2, SNCG, ACOD1, CALB1, CABP4, RAB3A, SCN9A, SYNJ1, SCGN, PRRT2, KCNC1, FMR1, KCNA1, TBC1D24, KCNC2, GPER1, SLC8A2, GPRIN1,
SLC18A2, SLC4A8, KCNC3, SLC8A1, AP3D1, SLC1A1, SLC4A10, FLRT3, CPLX3, CPLX1, OPHN1, AAK1, LRRK2, CDH8, PRSS12, PTPRN, PNOC, KCNC4, UNC13B, PDYN, SNCA, NMU, SLC8A3, UNC13A, SLC18A3,
GHRH, KCNA2, NTRK2, PENK, NTS, CPLX4, RAB5A, CPLX2, GRIK3, RORA, SLC18A1, UNC13C

Set: AXON TERMINUS
